Penis agenesis
Homo sapiens, Enrichr library DisGeNET

Set type: genes associated with a disease
Resource: https://www.disgenet.org

Genes (9):
AMH AR BRD2 FGFR1 MAMLD1 MSH4 NR5A1 PROKR2 SRD5A2
